# adult midgut progenitor cell

Organism: Drosophila melanogaster
Source: FlyBase phenotype annotations (phenotypic class, or the anatomical structure affected)

A cell that is a progenitor of the adult midgut and occupies a basal position in the midgut epithelium. It divides during larval stages to form clusters called midgut imaginal islands. Its first division is asymmetric and produces a peripheral cell, subsequent divisions generate more adult midgut progenitor cells (Mathur et al., 2010).

Genes whose perturbation gives this phenotype (8):
- Egfr (Epidermal growth factor receptor): Egfr<f24> (larval stage) PMID:19141677
- Mad (Mothers against dpp): Mad<12> (somatic clone) PMID:20056890
- pit (pitchoune): pit<10> (larval stage) PMID:9716523
- Pngl (PNGase-like): Pngl<ex18> (decreased number) PMID:35294432
- Ras85D (Ras oncogene at 85D): Ras85D<ΔC40B> (larval stage) PMID:19141677
- sxc (super sex combs): sxc<7> (decreased number) PMID:35294432
- tkv (thickveins): tkv<8> (somatic clone) PMID:20056890
- vn (vein): vn<10567> (late third instar larval stage) PMID:19141677; vn<γ7> (late third instar larval stage) PMID:19141677

Identifier: FBbt:00000449
Synonyms: adult midgut precursor cell; AMP; midgut histoblast; spindle cell
Parent terms: is a embryonic/larval midgut cell; is a somatic precursor cell
